# PMC3435461-NIHMS371530-supplement-17.xlsx-dbCoal 3 0 Uncollapsed UP xls-Unnamed 1

Organism: Homo sapiens
Source: Enrichr library Rummagene signatures
Set type: gene sets mined from supplementary tables of open-access papers
Resource: https://rummagene.com/

Labelled up (189):
MRPS14, MTMR9, TRIAP1, DHRS7B, DAP, SLC1A3, CTSH, ASNS, PSMD10, TARS1, ID1, CTH, ANKH, NDUFS3, RIDA, DIPK1A, TEF, HOXC4, PHKA1, PSMF1, AAMP, GNS, INSM1, MX2, FLCN,
FBXO17, CPOX, TBC1D15, WDR43, PAFAH1B2, SDHD, HNF1A, GRAP, PRG2, EEF1D, MGST2, DEPTOR, ZNF395, MARCKS, CMPK1, RTN1, RPL5, CUTA, MRPS33, GRAP2, DARS1, SLC25A15, TFRC, NOL10, ETFDH,
ACLY, TXNIP, MRPL11, NEDD8, TIMM8B, NAT10, FCER1G, NCALD, MPST, NANS, COX5A, HADHB, PDE6G, ATF5, CBX7, SNRPF, GRB10, P4HB, BUD23, RDH8, HSD17B10, PSMD4, ADI1, MX1, NAA10,
DCXR, KDM4A, PEPD, ADK, CAPN1, PSD3, PEBP1, SLC6A15, METTL9, DDX31, LDHB, ADD3, XAF1, AGK, COXFA4, DMD, GRAPL, HCCS, ANXA3, SLC11A2, BCL2L13, AHCY, POP5, PSMB9, GLDC,
FEZF2, NOP16, HIGD2A, RAB32, MGMT, TFAP2A, CTPS1, RAD23A, CHN1, EIF6, BTF3, HACD1, RPLP0P6, PFDN6, SARS2, PEMT, LANCL2, CNBP, POU3F3, AARS1, CTNND1, NDUFB7, ZMPSTE24, RRP9, PLOD1,
PRCP, MRPL52, CLIC3, MRPS11, SFXN1, METAP1, APIP, CD82, ELOVL4, PSMA5, SNRPD1, SRM, CHMP6, AP2S1, MTHFD1, HIGD2B, NOL6, FAM3A, EIF1AY, MRPS18A, APH1A, PTPRF, LGALS9, HYPK, SUN1,
RAC1, LGALS9B, KCND3, TSEN2, RCL1, HSPE1, OSBPL7, EGLN3, STXBP3, MAPK14, COL18A1, MTAP, STAU1, RPLP0, POLR1F, UGGT2, HPCA, DNAJC11, CCDC25, BIN2, RNF130, ECI2, UPP1, PLCXD1, LARS2,
DCUN1D2, NDUFAB1, RAB3GAP1, ENC1, EIF1AX, LGALS9C, PPP1R14B, MEIS1, HLTF, PCDHA9, RAPGEF4, MAT1A, AUH, CFL1

Study: PMC3435461
